microRNA set: UDP-N-acetylglucosamine-lysosomal-enzyme N-acetylglucosaminephosphotransferase complex (GO:0070622)
Species: Mus musculus
Database: miEAA, GO Annotations indirect mature

microRNAs (9):
- mmu-miR-15a-5p
- mmu-miR-1843a-3p
- mmu-miR-223-3p
- mmu-miR-324-3p
- mmu-miR-340-5p
- mmu-miR-344-3p
- mmu-miR-344c-3p
- mmu-miR-344f-5p
- mmu-miR-677-5p
